Elliptocytosis, Hereditary
Homo sapiens, DisGeNET, curated associations

UMLS: C0013902
Class: Disease or Syndrome

Associated genes (6):
- EPB41 (erythrocyte membrane protein band 4.1): score 0.83; GENOMICS_ENGLAND, ORPHANET; 3 papers
- SPTB (spectrin beta, erythrocytic): score 0.75; CTD, GENOMICS_ENGLAND, ORPHANET; 4 papers
- SLC4A1 (solute carrier family 4 member 1 (Diego blood group)): score 0.62; CTD, GENOMICS_ENGLAND; 2 papers
- SPTA1 (spectrin alpha, erythrocytic 1): score 0.48; ORPHANET; 1 papers
- GYPC (glycophorin C (Gerbich blood group)): score 0.42; ORPHANET; 2 papers
- EPB42 (erythrocyte membrane protein band 4.2): score 0.30; GENOMICS_ENGLAND; 2 papers
